Zinc fingers HIT-type (ZNHIT)
Homo sapiens, HGNC gene groups

This group contains genes that encode proteins with a HIT-type zinc finger, which contains 7 conserved cysteines and one histidine that can potentially coordinate two zinc atoms. It has been named after the first protein that originally defined the domain: the yeast HIT1 protein. The HIT-type zinc finger displays some sequence similarities to the MYND-type zinc finger. The function of this domain is unknown but it is mainly found in nuclear proteins involved in gene regulation and chromatin remodeling.

Identifier: HGNC group 83
Parent terms: subgroup of Zinc fingers

Members (6):
- INO80B (INO80 complex subunit B)
- ZNHIT2 (zinc finger HIT-type containing 2)
- ZNHIT6 (zinc finger HIT-type containing 6)
- ZNHIT3 (zinc finger HIT-type containing 3)
- ZNHIT1 (zinc finger HIT-type containing 1)
- DDX59 (DEAD-box helicase 59)
